Organism: Rattus norvegicus
Source: miEAA, KEGG mature

microRNAs (18):
rno-miR-107-3p, rno-miR-124-3p, rno-miR-133a-3p, rno-miR-133b-3p, rno-miR-139-5p, rno-miR-146a-5p, rno-miR-17-5p, rno-miR-199a-5p, rno-miR-21-5p, rno-miR-27a-3p, rno-miR-27b-3p, rno-miR-29a-3p, rno-miR-30a-5p, rno-miR-30c-1-3p, rno-miR-34a-5p, rno-miR-350, rno-miR-98-5p, rno-miR-9a-5p

microRNA set: Adipocytokine signaling pathway
